Organism: Sus scrofa
Source: Gene Ontology annotations
Aspect: biological process
Evidence codes: IEA electronic annotation

Genes annotated directly (1):
- ALDH1A1 (aldehyde dehydrogenase 1 family member A1): involved in, IEA

GO term: fructosamine catabolic process
The chemical reactions and pathways resulting in the breakdown of fructosamine, a fructose molecule containing an amino group in place of a hydroxyl group.
Identifier: GO:0030392
Synonyms: fructosamine breakdown; fructosamine catabolism; fructosamine degradation
Parent terms: is a fructosamine metabolic process; is a amino sugar catabolic process
